Organism: Homo sapiens
Source: CellMarker 2.0
Tissue: Thymus
Condition: normal

Marker genes (1):
- CLDN4 (claudin 4): experiment (PMID 35371075)

Cell type: Medullary cell, Thymus
Cell Ontology: CL:1000504
Papers: CD90 Marks a Mesenchymal Program in Human Thymic Epithelial Cells In Vitro and In Vivo. Frontiers in immunology 2022 (PMID 35371075)
